Organism: Homo sapiens
Source: Harmonizome dataset CCLE Cell Line Proteomics
Set type: cell line
Association: gene-cell line associations by differential expression of genes across cell lines
Measurement: protein expression by mass spectrometry

Genes (336):
HSD17B11 HEG1 RAB3C LETMD1 MFSD6 LRRC14 POGLUT1 TMEM141 TMA7 YTHDC1 PMM1 DHRS11 MBL2 DHRS7 IMPDH1 SERPINF1 TAPBPL CCDC28A CYC1 AGTPBP1 ABCA2 IQCN ST6GAL1 DYNC2I2 MAF1
GPBP1L1 AFAP1L1 GTF2E1 RPL37A LTA4H RFFL RGS10 SAC3D1 NUS1P3 FOXJ3 CBFB CNOT2 GATB PTPN13 NSMCE1 R3HDM1 CSTA LAGE3 DSC2 UNC119B SEMA7A POLA2 PRDX1 PDCD6IP NIT1
ZDHHC20 SPC24 PCNT CHD3 EMC4 DENND4C ELMO1 TPM1 ANKRD39 OXNAD1 FHIP2A NHLRC3 ARHGDIA SNX25 FAM177A1 PPIL3 PTPN23 DNAJC24 ATP2B4 NSFL1C PPP1R14C SRPRA TMEM263 FAM219A ITPA
ALOX5 S100A14 ZNHIT2 SEM1 CCS AKAP8 GNG5 PFAS FRS2 PCCB TMEM41A TAF1C CETN3 PPP3CA DSTN ID1 MTSS1 NME7 CEP72 ING2 TPBG ATG5 NUDT15 GALE BRI3
TBC1D8B DHX15 DFFA DUSP12 ERBIN SERPINB5 CCDC50 TPM3 SRM ARHGAP25 INAVA ARG2 LYN TNIK ZCRB1 FITM2 MBOAT1 CDC7 VPS37A CNOT1 SLC7A6OS AKR1C1 JUNB UBASH3A KCTD13
ZFR MRPL37 FYRD1 SCRN1 SFXN4 PCBP3 MTERF1 HCCS DUSP3 SEL1L3 SYBU M6PR UBXN1 HNRNPUL1 DCTN3 MTFP1 LZTS3 KRT6B ACTR3 FDFT1 SIPA1 EBNA1BP2 ZFAND2B YIPF1 DNMT1
PKP3 SHFL RPS23 LMO7 CEP250 MTRF1 PRUNE1 UGDH POLR3G FBXL19 LRRC40 DPH6 HCLS1 SLC25A21 PDE3B CPSF4 EXOC7 PIAS1 FABP6 HEMGN MRPS9 H1-3 PACSIN2 PURB HLA-DRB1
NEO1 RNF7 HGFAC FABP5 NKAPD1 GFM1 AFF1 TMEM126B RAB38 PTDSS1 CCDC137 CIAO2B ATF6B MMP14 CHPF SMARCC1 RABIF PRKRA MARCKSL1 DCPH1 POLR3E RANBP9 PIK3R1 PYCR2 OPLAH
VAMP2 CWC15 SURF6 DAP AKAP17A MKLN1 C1orf52 ZNF579 GTF2H2 ABHD6 TUSC3 PDCL3 ARMC9 RPL36AL RIN2 BRD2 CSTB HK3 SMARCC2 CERS6 B4GALT1 DIABLO MARVELD3 C5orf15 RNMT
ATAD3A SF3B3 IBA57 ABHD17B PDHX INPPL1 MYH2 MSANTD4 AGTRAP DDX23 LAMA5 QTRT1 NCLN GLA TAOK2 VPS54 PROSER2 SMC4 SUSD2 DEAF1 IPO7 NUP93 PEX12 RPL24 RILP
SSR3 SERPINE1 GALNT10 ATP5PD SERPINB1 TXNDC12 CCDC86 OSBPL3 GMPR2 ARFGEF2 KLHDC4 NLN UPRT SF3B5 FAM171A2 MRPS12 SVIP IFT52 UBXN6 SNX29 PADI3 VPS52 DOCK7 MAGEA2 MYO1D
MLKL KRT82 B3GNT3 PRICKLE4 GDI2 MRPL49 EPB41L3 DNAJC8 ZNF827 DESI1 SLC7A11 STK35 RBM5 TRAF7 ALPL OGA POLR1E CALU ZC3H11A TMEM231 CARD16 JADE1 SCAF8 COG7 CIP2A
COG3 PANX1 NMT1 FBXO22 TARS1 GOLIM4 SPTAN1 SAP30 TAF6 CCP110 H1-2 PLG FTO ABITRAM ELL SRSF11 HMBS AMPD3 MTIF3 PIGO FAM91A1 MYO1C UBR7 TOM1 MAPK6
ISCU POLR2D ARHGAP12 ZNF335 NME1 HEXIM2 MORF4L2 NUCB1 PPP1R35 HBG1 FLI1

Set: GB1_CENTRAL_NERVOUS_SYSTEM
Glioblastoma cell line (Cancer Cell Line Encyclopedia)
Link: https://depmap.org/portal/cell_line/GB1_CENTRAL_NERVOUS_SYSTEM
